GO term: protein methylesterase activity
Species: Homo sapiens
Database: Gene Ontology annotations
Description: Catalysis of the reaction: protein amino acid methyl ester + H2O = protein amino acid + methanol.
Identifier: GO:0051723
Synonyms: protein carboxylic ester hydrolase activity
Parent terms: is a carboxylic ester hydrolase activity; is a catalytic activity, acting on a protein
Aspect: molecular function
Evidence codes: IBA biological aspect of ancestor; IDA direct assay; IEA electronic annotation; TAS traceable author statement

Genes annotated directly (1):
- PPME1 (protein phosphatase methylesterase 1): enables, IDA (has input PPP2CA) PMID:10318862; TAS; IEA; IBA
